# DUXAP6

Organism: Homo sapiens
Source: miEAA, NPInter mature

microRNAs (4):
hsa-miR-412-3p, hsa-miR-135b-5p, hsa-miR-760, hsa-miR-217-5p
